# positive regulation of glutathione biosynthetic process

Organism: Gallus gallus
Source: Gene Ontology annotations
Aspect: biological process
Evidence codes: IEA electronic annotation

Any process that activates or increases the frequency, rate or extent of glutathione biosynthetic process.

Genes annotated directly (1):
- NFE2L2 (nuclear factor, erythroid 2 like 2): involved in, IEA

Identifier: GO:1903788
Synonyms: positive regulation of glutathione anabolism; positive regulation of glutathione biosynthesis; positive regulation of glutathione formation; positive regulation of glutathione synthesis; up regulation of glutathione anabolism; up regulation of glutathione biosynthesis
Parent terms: is a positive regulation of biosynthetic process; is a regulation of glutathione biosynthetic process
Regulates: positively regulates glutathione biosynthetic process
